# N-acylmannosamine kinase activity

Organism: Homo sapiens
Source: Gene Ontology annotations
Aspect: molecular function
Evidence codes: EXP inferred from experiment; IBA biological aspect of ancestor; IEA electronic annotation; IMP mutant phenotype; TAS traceable author statement

Catalysis of the reaction: ATP + N-acyl-D-mannosamine = ADP + N-acyl-D-mannosamine 6-phosphate.

Genes annotated directly (2):
- NAGK (N-acetylglucosamine kinase): enables, IEA
- GNE (glucosamine (UDP-N-acetyl)-2-epimerase/N-acetylmannosamine kinase): enables, IMP PMID:14707127; EXP PMID:16503651; TAS; IEA; 1 more

Identifier: GO:0009384
Parent terms: is a phosphotransferase activity, alcohol group as acceptor; is a carbohydrate kinase activity
